Disease: cataract 30
Species: Rattus norvegicus
Database: Alliance of Genome Resources disease annotations
Description: A cataract that has material basis in heterozygous mutation in the VIM gene on chromosome 10p13.
Identifier: DOID:0110248
Synonyms: CATARACT 30, MULTIPLE TYPES; Cataract 30, pulverulent; cataract Coppock-like; Cataract, Nuclear Diffuse Nonprogressive; CTRCT30; Dusty cataract
Parent terms: is a autosomal dominant disease; is a cataract
Evidence codes: IEA electronic annotation

Associated genes (1):
- Vim (vimentin): implicated via orthology, IEA based on VIM (Hsa), Vim (Mmu)
